Small GTPase superfamily, Rab type
Homo sapiens, Harmonizome dataset InterPro Predicted Protein Domain Annotations

Link: https://www.ebi.ac.uk/interpro/entry/IPR003579
Set type: protein domain
Association: protein-protein domain associations by sequence similarity to domain signatures
Measurement: association by computational motif search

Genes (60):
RAB10, RAB11A, RAB11B, RAB12, RAB13, RAB14, RAB15, RAB17, RAB18, RAB19, RAB1A, RAB1B, RAB21, RAB22A, RAB23, RAB24, RAB25, RAB26, RAB27A, RAB27B, RAB29, RAB2A, RAB2B, RAB30, RAB31,
RAB32, RAB33A, RAB33B, RAB34, RAB35, RAB36, RAB37, RAB38, RAB39A, RAB39B, RAB3A, RAB3B, RAB3C, RAB3D, RAB40A, RAB40AL, RAB40B, RAB40C, RAB41, RAB43, RAB4A, RAB4B, RAB5A, RAB5B, RAB5C,
RAB6A, RAB6B, RAB6C, RAB7A, RAB7B, RAB8A, RAB8B, RAB9A, RAB9B, RASEF
